FILOPODIUM MEMBRANE
Homo sapiens, Enrichr library COMPARTMENTS Curated 2025

Set type: proteins located in a subcellular compartment
Resource: https://compartments.jensenlab.org/Search

Genes (14):
VASP PDPN SYNE2 ANTXR1 ARF6 ITGB3 ITGAV UTRN DMD TBC1D10C NF2 ITGA3 GAP43 PALM
